Cell type: Iris puttative stem cell, Eye
Species: Homo sapiens
Database: CellMarker 2.0
Papers: Multi-species single-cell transcriptomic analysis of ocular compartment regulons. Nature communications 2021 (PMID 34584087)
Tissue: Eye
Condition: normal

Marker genes (3):
- LHX2 (LIM homeobox 2): experiment (PMID 34584087)
- RAX (retina and anterior neural fold homeobox): experiment (PMID 34584087)
- ZIC2 (Zic family zinc finger 2): experiment (PMID 34584087)
